Organism: Caenorhabditis elegans
Source: WormEnrichr library GO Biological Process AutoRIF Predicted zscore
Set type: genes predicted for the term from their co-expression with genes already linked to it

Genes (200):
unc-94, btbd-10, set-16, atf-7, magi-1, unc-26, miz-1, F31E3.2, pis-1, dock-11, gld-4, zer-1, sea-2, nhl-2, F32B5.6, W09G3.6, rec-1, vab-1, plx-1, rabx-5, kin-4, Y105C5A.2, R02F2.1, pac-1, F44E5.4,
dmd-9, lat-1, hsp-110, grk-1, affl-1, pqn-20, pqn-87, hsp-70, coel-1, F56C9.10, unc-14, R06C1.6, ssl-1, Y43F8C.3, Y60A3A.11, dct-10, C34B4.2, tent-5, unc-16, tbc-20, nssp-71, olrn-1, dpy-21, phkb-1, Y54G2A.11,
mys-2, cnk-1, cpt-1, npr-23, zfp-1, F53C11.5, rpi-2, cam-1, F53C3.5, tag-266, T27F6.8, T04C9.1, T25F10.4, C23G10.11, hrpu-1, fnip-2, npp-7, mef-2, W06H8.6, gldi-3, ZK524.4, F54C8.6, sam-10, cls-2, unc-23,
snrp-200, mig-38, tsct-2, F25B4.3, hsp-16.49, asd-1, tos-1, ZC239.6, daf-5, dip-2, AC3.9, F58D5.5, gei-17, ten-1, R107.5, Y39G10AR.11, dcap-2, CC8.2, F44E5.5, wnk-1, cebp-1, cdk-5, ama-1, nurf-1, scp-1,
lin-59, Y71G10AR.4, lact-4, M01E5.3, hsp-16.48, K10C3.4, M02E1.1, Y50D7A.8, pcf-11, hsp-16.11, let-765, mtm-3, attf-3, ing-3, ckr-2, lpr-2, pkc-1, sop-2, vhp-1, num-1, toe-4, T05C3.2, nud-2, nhr-274, B0511.12,
F07C6.4, pde-3, nra-1, xbp-1, znf-236, islo-1, kpc-1, nhr-20, ikke-1, unc-103, Y79H2A.3, unc-73, mml-1, nosr-1, sma-9, fmil-1, tol-1, unc-40, nhr-88, F37A4.6, daf-4, pdzd-8, Y92H12A.5, T28B11.1, crh-1,
ogt-1, csk-1, mnk-1, K02D10.4, ZK112.5, egl-27, trcs-2, snf-6, unc-34, Y57G11C.18, dpy-28, C33E10.4, dnj-13, oga-1, sur-2, atg-9, sup-17, rbc-2, hda-4, ccr-4, spsb-1, daf-19, xpo-1, F26F12.3, arrd-28,
F34D10.4, R04E5.8, egl-4, ptp-3, smk-1, pek-1, frm-7, Y43F8B.2, hsp-16.41, npr-14, sel-8, gsp-2, let-526, bug-1, Y55B1AR.2, cbp-1, jmjd-2, F09E5.12, bris-1, mask-1, efk-1, fzr-1, daf-1, mbk-2, tra-1

Gene set: glycoside biosynthetic process (GO:0016138)
